regulation of metal ion transport
Rattus norvegicus, Gene Ontology annotations

Any process that modulates the frequency, rate, or extent of metal ion transport. Metal ion transport is the directed movement of metal ions, any metal ion with an electric charge, into, out of or within a cell, or between cells, by means of some agent such as a transporter or pore.

Identifier: GO:0010959
Parent terms: is a regulation of monoatomic ion transport
Regulates: regulates metal ion transport
Child terms with annotated genes: regulation of sodium ion transport (81); regulation of iron ion transport (11); regulation of potassium ion transport (100); regulation of calcium ion transport (274); regulation of zinc ion transport (3); regulation of copper ion transmembrane transport (1)
Aspect: biological process
Further genes annotated only to more specific terms: 416
Evidence codes: IEA electronic annotation

Genes annotated directly: involved in, IEA (4):
- P2rx4 (purinergic receptor P2X 4)
- Cacna1d (calcium voltage-gated channel subunit alpha1 D)
- Akap6 (A-kinase anchoring protein 6)
- Tgfb1 (transforming growth factor, beta 1)
